integrin alphaX-beta2 complex
Gallus gallus, Gene Ontology annotations

An integrin complex that comprises one alphaX subunit and one beta2 subunit.

Identifier: GO:0034689
Synonyms: alphaX-beta2 integrin complex
Parent terms: is a integrin complex
Aspect: cellular component
Evidence codes: IEA electronic annotation

Genes annotated directly (1):
- ITGB2 (integrin subunit beta 2): part of, IEA
